Organism: Homo sapiens
Source: Enrichr library Jensen COMPARTMENTS
Set type: proteins located in a subcellular compartment
Resource: http://compartments.jensenlab.org/

Genes (344):
CDC37L1, RAB27B, VEZT, ACTN1, PTPRN, MYO5A, SPAG9, SFTPC, ABCA3, IQUB, ITGA2B, HSPD1, EXOC3, VEGFD, TSSK1B, CATSPER3, GAS6, ITPR1, TMSB4X, EBAG9, SYT5, CRISP3, ADAM8, SV2B, CYLC1,
SCG2, STK31, GIP, SERPINE2, VPS13A, DRD2, GARS1, KLK5, PPBP, PLG, RND2, APLP2, RAB27A, ANXA11, VEGFA, FABP9, TRIP11, ALDOA, SLC11A1, MPO, IL1B, AKAP3, SFTPD, LAMP2, ZG16,
SYPL1, CALR, KLK7, FN1, ABCA12, RAB3A, ECM1, HILPDA, CPA3, ADAM15, SYT9, PLA2G2A, NCF2, CFD, PDGFA, CBARP, SCG3, AVP, ATP6V0A2, SPINK13, ORM1, HCRT, SPINK2, DMBT1, PPFIA3,
RARRES2, RAB26, ITGB3, TBXA2R, ABCC4, ZP1, AHSG, ITGA1, CA4, TREML1, CD9, RAB3D, ZPBP, CLCA1, RAB11FIP5, F5, SRGN, VWF, GLIPR1L1, LGALS3BP, SYCN, TMEM184A, LOXL1, APP, ENKUR,
LEFTY2, FAM3C, KNG1, RAB4A, HEXB, SYT1, CATSPER4, NPPC, IQCF1, RACGAP1, PCSK4, PCSK5, VPS33B, DEFA4, STX7, SPACA7, SLC2A4, BSG, EQTN, ABHD2, BAIAP2, PCSK1, RAB7A, GNAT3, RAB13,
FGA, ALB, CHGB, SELENOP, VAMP1, GHRHR, INS, A1BG, SERPINA1, CARTPT, SYT2, SUN1, SOD1, OXT, SPINK5, TMED10, NOTCH1, UNC13D, GAL, ATP6V1E2, TOR1A, CYBA, SERPINA3, SLIRP, PDGFB,
ITIH4, ORM2, SNAP23, TMX3, PCDH7, RPH3AL, NCS1, SPAG8, CD63, PLA1A, SNAPIN, SPACA4, STXBP3, FGB, GHRL, DEFA1, STX1A, VEGFB, DEFA5, SPINK8, SERPINE1, SPARC, STXBP1, RAB4B, CLK3,
APOH, SCG5, ITPR2, ARC, LTF, ZP3, TGFB2, TEX101, RAB4BP, LRGUK, VAMP8, EGF, CRCP, TIMP3, CTSH, SFTA3, THBS1, SPACA9, ASTL, ZP2, VEGFC, DENND4C, CLCN3, STXBP2, CTSV,
PATE4, F8, TMEM190, FNDC3A, CEP131, TSKS, CD46, ACR, VAMP3, CAPZA3, HGF, CUZD1, NAPSA, ANGPTL6, FLOT2, HRG, A2M, PRSS57, IGF2, ELANE, SYTL4, CRHBP, STXBP5, FGG, FSTL3,
PLAT, CLEC3B, POMC, RAB3B, ANXA3, DEFA3, F13A1, APOA1, ATP7A, IZUMO1, CTNNA1, DBH, CTSW, PROS1, ACRBP, SELP, SFTPA2, SCGB1A1, SFTPA1, SKIL, ACTN4, ITIH3, VAMP2, MYRIP, KIT,
ACTN2, DLD, KLK13, TSSK2, PCSK1N, SERPINA4, CAV2, ECE1, STXBP5L, PLA2G1B, SMPD1, ATP8B3, CLU, BMF, HPS4, FSTL4, PTPRN2, SPACA1, TGFB1, CXADR, EXOC3L1, DYNLT4, TEKT3, CAMP, COL1A1,
NUDT1, TBC1D21, TCP1, SLC30A5, FAM170B, SERPINA5, MORN2, CD36, SERPING1, AZU1, STX3, RAB10, GCG, CTSG, HEXA, QSOX1, PCSK2, ICA1, DEFA1B, TEX22, SPESP1, CAPN11, CPE, CAV1, PHACTR2,
STX4, RPH3A, TRH, SPACA3, ATP8A1, SYT7, TXNDC8, CYB5R1, ISLR, POMT1, CKAP4, LACRT, CDC42, THBS2, OLFM4, SLC30A8, ACRV1, ITPR3, LAMP1, SYT8, GNAI3, TF, SFTPB, EDN1, SPP2,
ZPBP2, CHGA, KNL1, VAMP7, SYT4, TMED2, TGFB3, BRCA2, RNPEP, MMRN1, LAMP3, SERPINF2, PAM, TIMP1, TRIM36, SPAM1, SPINK1, IGF1, TMEM225

Gene set: Secretory granule
